cell motility in response to calcium ion
Rattus norvegicus, Gene Ontology annotations

Any process involved in the controlled self-propelled movement of a cell that results in translocation of the cell from one place to another as a result of a calcium ion stimulus.

Identifier: GO:0097231
Synonyms: Ca2+ facilitation of cell motility; calcium ion facilitation of cell motility
Parent terms: is a cell motility; part of cellular response to calcium ion
Aspect: biological process
Evidence codes: ISO sequence orthology

Genes annotated directly (1):
- Spag16 (sperm associated antigen 16): acts upstream of or within, ISO
